Structure: PChL
Species: Caenorhabditis elegans
Database: Alliance of Genome Resources curated wild-type expression
Description: Hypodermal cell of postcloacal sensilla in male
Identifier: WBbt:0004402
Parent terms: is a hypodermal cell; part of cloacal ganglion; part of postcloacal sensillum left

Genes expressed here (1):
- egl-17 (uncharacterized protein): (Nematoda Life Stage, in situ reporter) PMID:10373307
